Organism: Homo sapiens
Source: DrugCentral

Targets (9):
- SLC6A4 (solute carrier family 6 member 4): pKi 5.046; transporter
- ACHE (acetylcholinesterase (Yt blood group)): inhibitor; mechanism of action; pKi 7.8; enzyme
- ABCB1 (ATP binding cassette subfamily B member 1): pIC50 4.46; transporter
- KCNH2 (potassium voltage-gated channel subfamily H member 2): pIC50 5.7; ion channel
- BCHE (butyrylcholinesterase): pKi 4.9; enzyme
- SIGMAR1 (sigma receptor chaperone 1): pKi 7.84; membrane receptor
- HRH3 (histamine receptor H3): pIC50 6.46; gpcr
- BACE1 (beta-secretase 1): pIC50 5.49; enzyme
- MAOB (monoamine oxidase B): pIC50 4.82; enzyme

Compound: donepezil
